Organism: Homo sapiens
Source: miEAA, miRWalk GO mature

microRNAs (24):
- hsa-let-7a-5p
- hsa-let-7b-5p
- hsa-let-7i-5p
- hsa-miR-103a-3p
- hsa-miR-10a-5p
- hsa-miR-122-5p
- hsa-miR-1229-3p
- hsa-miR-124-3p
- hsa-miR-155-5p
- hsa-miR-193b-3p
- hsa-miR-199a-5p
- hsa-miR-19a-3p
- hsa-miR-19b-3p
- hsa-miR-26b-5p
- hsa-miR-296-5p
- hsa-miR-30a-5p
- hsa-miR-30b-5p
- hsa-miR-30c-5p
- hsa-miR-340-5p
- hsa-miR-34b-5p
- hsa-miR-34c-5p
- hsa-miR-423-3p
- hsa-miR-7-5p
- hsa-miR-877-3p

microRNA set: GO0046426 negative regulation of jak stat cascade
